# Dry hair

Organism: Homo sapiens
Source: Enrichr library DisGeNET
Set type: genes associated with a disease
Resource: https://www.disgenet.org

Genes (10):
ASL, BCS1L, ERCC6, ERCC8, GJA1, KRT17, KRT74, PADI3, PQBP1, WNT10A
